microRNA set: Chemokine signaling pathway
Species: Rattus norvegicus
Database: miEAA, KEGG mature

microRNAs (20):
rno-let-7a-5p, rno-miR-124-3p, rno-miR-132-3p, rno-miR-133a-5p, rno-miR-141-3p, rno-miR-146a-5p, rno-miR-17-5p, rno-miR-190a-5p, rno-miR-199a-5p, rno-miR-19b-3p, rno-miR-21-5p, rno-miR-212-3p, rno-miR-27b-3p, rno-miR-290, rno-miR-29a-3p, rno-miR-30c-1-3p, rno-miR-30e-5p, rno-miR-384-5p, rno-miR-98-5p, rno-miR-9a-5p
